# TJAP1

Organism: Homo sapiens
Source: Harmonizome dataset Pathway Commons Protein-Protein Interactions
Set type: interacting protein
Association: protein-protein associations from low-throughput or high-throughput protein-protein interaction data
Measurement: association by data aggregation

tight junction associated protein 1 (peripheral). This gene encodes a tight junction-associated protein. Incorporation of the encoded protein into tight junctions occurs at a late stage of formation of the junctions. The encoded protein localizes to the Golgi and may function in vesicle trafficking. Alternatively spliced transcript variants have been described. A related pseudogene exists on the X chromosome. [provided by RefSeq, Mar 2009] (NCBI Entrez Gene Database, 93643)

Genes (5):
DLG1, ELAVL1, PPME1, SF3B3, UBC

Link: http://www.ncbi.nlm.nih.gov/gene/93643
